T cell, Intrahepatic cholangio
Homo sapiens, CellMarker 2.0

Cell Ontology: CL:0000084
Papers: Identification of Four Immune Subtypes Characterized by Distinct Composition and Functions of Tumor Microenvironment in Intrahepatic Cholangiocarcinoma. Hepatology (Baltimore, Md.) 2019 (PMID 31875970)
Tissue: Intrahepatic cholangio
Condition: normal

Marker genes (2):
- CD4 (CD4 molecule): experiment (PMID 31875970)
- CD8A (CD8 subunit alpha): reported as CD8; experiment (PMID 31875970)
